PRKD3 (protein kinase D3)
Homo sapiens, KEA3, The Kinase Library library

Content: substrates predicted from peptide-array kinase motifs

Predicted substrates (810):
ABCB1, ABCC1, ABI1, ABI2, ABLIM3, ABR, ADGRG7, ADRA1A, AEBP2, AFAP1L2, AFF4, AFTPH, AGAP2, AGAP3, AICDA, AK5, AKAP13, AKAP5, AKAP9, AKNA, ALOX5, ALPK2, ALPK3, ANKHD1, ANKRD11,
ANKRD17, ANKRD33B, ANKRD34A, ANKRD34B, APOBEC3B, APOBEC3G, APTX, AQP2, ARFIP1, ARHGAP11A, ARHGAP19, ARHGAP21, ARHGAP22, ARHGAP23, ARHGAP26, ARHGAP35, ARHGAP39, ARHGAP45, ARHGAP6, ARHGEF17, ARHGEF2, ARHGEF26, ARHGEF37, ARHGEF5, ARHGEF7,
ARID4A, ARID4B, ARL6IP4, ASAP3, ASXL2, ATAD2, ATF1, ATF7IP, ATG4B, ATL2, ATOSB, ATP10B, ATP1B4, ATP2B1, ATR, ATRX, ATXN1, ATXN7L2, BAD, BAHD1, BCR, BICDL2, BLTP1, BMAL1, BMP2K,
BNC1, BOD1L1, BPTF, BRCA1, BRCA2, BRD1, BRPF1, BRWD1, BSN, BTK, CABLES1, CACNA1C, CACNA1H, CACNA1S, CALCOCO1, CAMK2A, CAMK2D, CAMK2G, CAMKK1, CAMKK2, CASP9, CASR, CCDC125, CCDC88A, CCNY,
CCNYL1, CCPG1, CDC25A, CDC25B, CDC26, CDC27, CDC42BPA, CDCA2, CDK12, CDK13, CDK16, CDK17, CDK18, CDK9, CDKN1B, CDKN1C, CENPF, CEP128, CEP131, CEP170B, CEP250, CEP295, CEP57, CERK, CFTR,
CGNL1, CHD1, CHD4, CHERP, CHN2, CHRND, CLIP1, CLIP4, CLK2, CLK3, CLK4, CNOT12, CPAP, CREB1, CREBZF, CTDP1, CTDSPL2, CTNND2, CTR9, CYS1, DAAM2, DAP3, DAPK1, DAPK3, DCLRE1C,
DCP1A, DDX20, DDX39A, DDX3X, DENND2B, DENND4A, DENND4C, DEPDC5, DFFA, DGKD, DGKH, DGKZ, DISP2, DLC1, DLGAP4, DMAP1, DMTN, DMWD, DMXL1, DNAJC1, DNAJC11, DNM1L, DOCK4, DOCK6, DONSON,
DOT1L, DPH7, DR1, DRD3, DSN1, DSP, DST, DUOX1, DUSP7, DUSP9, DYNC1H1, E2F1, EDC3, EEFSEC, EHBP1L1, EI24, EIF4G1, ELFN1, EMSY, ENAH, EP300, EP400, EPB41L2, EPB41L4A, EPPK1,
EPS15L1, EPS8L1, ERBB2, ERMP1, ERRFI1, ETHE1, EVI5, EVL, EXOC3L4, FAM219A, FAM53B, FAM53C, FAM91A1, FANCM, FARSA, FASN, FCHO1, FGD1, FGFR4, FHOD1, FLNA, FOSL1, FOXN2, FOXP1, FOXP3,
FRMD4B, FRMD8, FRMPD3, FRYL, FTSJ3, GAB2, GABRB1, GABRB3, GANAB, GARRE1, GAS7, GATA2, GATA3, GCLM, GEM, GEMIN2, GHRL, GIT2, GLI1, GLI2, GLI3, GNA13, GOLGA5, GOLM1, GPATCH2,
GPBP1, GPBP1L1, GPR15, GPR174, GPR183, GPRIN3, GPSM2, GRAMD1B, GRIN1, GRIN2B, GRK7, GRM7, GRN, GTF3C1, GTSE1, GUCA1B, H1-4, H2BC3, HBP1, HCN1, HCN4, HDAC4, HDAC7, HDGFL2, HECTD1,
HECW2, HERC1, HEXD, HEXIM1, HID1, HIVEP1, HIVEP2, HIVEP3, HMBOX1, HMGXB4, HSD17B11, HSPB1, HUWE1, IER2, IFI16, IL16, IL1A, ILDR1, IMMT, INCENP, INO80E, INTS3, IQCE, IQGAP3, IRF2BP2,
IRF2BPL, IRS2, ISCU, ISYNA1, ITPKB, ITPR3, ITPRID2, IWS1, JADE2, JAKMIP1, JPH1, JPH2, JPT1, KALRN, KANK1, KANSL1, KCNA1, KCNH2, KCNJ13, KCNJ16, KCNK3, KCNK9, KCNMB4, KCNN2, KCNN3,
KCTD5, KDM2B, KDM3A, KDM3B, KDM5C, KIAA1217, KIAA1671, KIF23, KIF2A, KIF2C, KIF3A, KLC2, KLC3, KMT2D, KNL1, KRAS, KSR1, KSR2, LARP1, LARP4B, LATS2, LBR, LDB1, LEMD2, LEMD3,
LIMK2, LLGL2, LNX1, LRFN1, LRP2, LRPAP1, LRRK2, LSP1, LTF, LYL1, MACF1, MAD1L1, MAGED2, MAGI1, MAP1S, MAP2, MAP3K12, MAP3K6, MAP4K1, MAP4K5, MAP7D1, MAP7D3, MAPKAP1, MARK2, MAST2,
MAST4, MATR3, MB21D2, MCOLN2, MCTP2, MDH1, MED1, MEFV, MEPCE, METAP2, METTL1, MEX3C, MFF, MGA, MIB2, MICAL3, MICALL1, MIDEAS, MIER1, MIIP, MISP, MKI67, MLH3, MLLT3, MLPH,
MLXIPL, MORC2, MORC3, MPZ, MRTFA, MS4A1, MSX2, MTCH1, MTCL2, MTMR10, MTMR14, MTSS1, MTSS2, MTUS1, MUC16, MVD, MYBPC3, MYCT1, MYD88, MYLK, MYO18A, MYO9B, MYOF, MYOM2, MYPN,
NADK, NAV1, NBR1, NCAPH, NCF1, NCK1, NCOR1, NEO1, NFATC4, NFE2L2, NFKB2, NHS, NHSL3, NIFK, NIN, NLGN2, NOP2, NOP56, NOS3, NOXA1, NR2C1, NR4A1, NR4A2, NR4A3, NSD2,
NSMCE4A, NTHL1, NUFIP2, NUMB, NUMBL, NUP133, OBSCN, OFD1, OPTN, ORC1, OSBPL10, OSBPL5, OSTM1, PABIR1, PABIR2, PAGE2, PAH, PAK3, PAK4, PAK6, PANK2, PARD3B, PARP8, PATJ, PBRM1,
PCF11, PCM1, PCNX1, PCTP, PDCD4, PDE11A, PDE3A, PDE3B, PDP2, PDZD2, PELI1, PFKFB2, PFKFB3, PHACTR2, PHACTR4, PHC3, PHETA1, PHF14, PHF2, PHF20, PHF3, PHKB, PHLDB1, PHLDB2, PHLPP1,
PHLPP2, PI4KA, PI4KB, PIANP, PIGB, PIK3R5, PIKFYVE, PIMREG, PINK1, PIP5K1C, PITPNM3, PKD1, PKP1, PLEC, PLEKHA1, PLEKHA2, PLEKHA6, PLEKHG2, PLEKHG3, PLIN1, PLK1, PLK4, PLPP2, PLS3, PLXNC1,
PML, PNPLA2, PNPLA7, POLA1, PPFIBP1, PPIP5K2, PPM1H, PPME1, PPP1R12A, PPP1R12C, PPP1R13L, PPP1R16B, PPP1R3D, PPP1R3G, PPP1R8, PPP2R5C, PPP2R5D, PRAM1, PRDM2, PREP, PREX1, PRICKLE3, PRKAR1B, PRKD1, PRKD2,
PRKD3, PRM2, PROB1, PROX1, PRPF38B, PRR36, PRR5, PRRC2B, PRRC2C, PRRG4, PSEN1, PSRC1, PTOV1, PTPDC1, PTPN12, PTPRA, PXK, PYGO2, R3HDM1, RAB11FIP5, RAB25, RABEP1, RAF1, RALGAPA2, RALY,
RAP1B, RAP1GAP, RAP1GAP2, RAPGEF6, RARA, RARG, RASAL2, RASAL3, RASGRF2, RASSF1, RAVER1, RBM12, RBM12B, RBM15, RBM15B, RBM17, RBM34, RBM8A, RCSD1, REM1, REM2, REPS1, REV3L, RFTN1, RFX5,
RGS12, RGS18, RHBDF1, RIMS1, RIMS2, RIMS3, RIN1, RIPK1, RIPOR2, RND3, RNF10, RNF111, RNF157, RPH3A, RPL27A, RPL28, RPL34, RPS6, RRAD, RRP1B, RSBN1, RTN3, RUNDC1, RUNDC3A, SACK1B,
SACK1E, SACK1G, SALL3, SAMD4A, SAMD4B, SAMSN1, SAP30L, SASH3, SBSPON, SCAF1, SCLT1, SCRIB, SECISBP2L, SELENON, SEMA6B, SENP2, SENP7, SEPTIN1, SETD1A, SETD2, SETX, SF1, SGO2, SH2D3A, SH3PXD2A,
SHANK1, SHKBP1, SIK3, SIPA1L1, SIPA1L3, SKI, SKP2, SLA, SLA2, SLBP, SLC18B1, SLC20A1, SLC20A2, SLC3A2, SLC43A2, SLC7A6OS, SLC8B1, SLC9A1, SMARCAD1, SMARCC1, SMARCC2, SMC5, SNAI1, SNRPA1, SNTA1,
SNX1, SNX2, SON, SORBS2, SOX9, SP100, SPATA18, SPATA2L, SPECC1L, SPEG, SPG11, SPN, SRC, SRGAP2, SRMS, SRRM1, SRRM2, SRSF10, SRSF12, SRSF2, SRSF4, SRSF7, SSB, SSH1, SSH3,
STAR, STX1A, STX6, SUCO, SUPT16H, SYDE1, SYMPK, SYN1, SYNE2, SYNM, SYT6, SYTL1, SYTL2, TAB2, TACSTD2, TAF15, TAGAP, TAOK1, TASOR, TASOR2, TATDN2, TBC1D1, TBC1D22A, TBC1D30, TBC1D4,
TCAP, TCF20, TCOF1, TESK1, TESPA1, TFAP2A, TFRC, THRAP3, TIPE2, TJAP1, TJP1, TKFC, TLN1, TLR4, TMEM163, TMEM200A, TMEM214, TMEM238, TMEM40, TMEM9B, TMX1, TNFRSF11A, TNIK, TNNI3, TNS3,
TOP2A, TOPBP1, TOR4A, TP53RK, TRA2A, TRA2B, TRAK1, TRAK2, TRAPPC10, TRAPPC14, TRERF1, TRIM17, TRIM33, TRIM7, TROAP, TRPM2, TRPM7, TRPV1, TTC39B, TTN, TWIST1, UBE2J1, UBE2O, UBR5, UHRF1,
ULK1, UNK, URI1, USP13, USP21, USP40, USP8, UTP20, UVRAG, VASP, VGLL4, WDFY3, WDR4, WDR81, WNK4, XIRP1, YJU2B, YTHDC1, ZBTB11, ZBTB21, ZBTB35, ZBTB46, ZC3H13, ZC3H14, ZDHHC5,
ZFP91, ZMYM4, ZNF106, ZNF185, ZNF212, ZNF318, ZNF462, ZNF639, ZNF687, ZNF888
